Organism: Rattus norvegicus
Source: Gene Ontology annotations
Aspect: cellular component
Evidence codes: EXP inferred from experiment; IDA direct assay; IEA electronic annotation; IMP mutant phenotype; ISO sequence orthology; NAS non-traceable author statement

Genes annotated directly (6):
- Acan (aggrecan): is active in, ISO
- Bcan (brevican): is active in, IDA (part of brainstem) PMID:10414531; IDA (part of glutamatergic synapse; part of hippocampal formation) PMID:16503162; IDA (part of GABA-ergic synapse; part of hippocampal formation) PMID:16503162
- Ncan (neurocan): is active in, ISO
- Slit2 (slit guidance ligand 2): is active in, EXP PMID:34686348; IDA PMID:34686348; IMP PMID:34686348; NAS PMID:34686348
- Tnc (tenascin C): is active in, ISO | located in, IEA
- Tnr (tenascin R): is active in, IDA (part of hippocampal mossy fiber to CA3 synapse) PMID:11598921 | located in, IEA

Further genes annotated to more specific terms (5):
Hapln1, Hapln2, Hapln4, Ptprz1, Vcan

GO term: perisynaptic extracellular matrix
The portion of the extracellular matrix that lies within the perisynaptic space.
Identifier: GO:0098966
Synonyms: extrasynaptic extracellular matrix; perisynaptic ECM
Parent terms: is a synapse-associated extracellular matrix
Child terms with annotated genes: perineuronal net (9)
